Erythema
Rattus norvegicus, Rat Genome Database disease ontology annotations

Redness of the skin produced by congestion of the capillaries. This condition may result from a variety of causes.

Identifier: DOID:9006976
Synonyms: Erythemas
Parent terms: is a skin disease
Child terms with annotated genes: erythema multiforme (49); erythrokeratodermia variabilis (9); Sweet syndrome (4); erythema nodosum (9); erythema infectiosum (1); Keratolytic Winter Erythema (1); Epidermolysis Bullosa Simplex 2E with Migratory Circinate Erythema (1)
Evidence codes: ISO sequence orthology

Genes annotated directly (9):
- Acsl4 (acyl-CoA synthetase long-chain family member 4): ISO from CTD PMID:15108178
- C9 (complement C9): ISO from CTD PMID:11359403
- Camp (cathelicidin antimicrobial peptide): ISO from CTD PMID:35926563
- Col2a1 (collagen type II alpha 1 chain): ISO from CTD PMID:25194622
- Fech (ferrochelatase): ISO from ClinVar PMID:11753383
- Fermt1 (FERM domain containing kindlin 1): ISO PMID:12668616
- Gnaq (G protein subunit alpha q): ISO from ClinVar PMID:23656586
- Psen1 (presenilin 1): ISO from ClinVar PMID:24121961
- Xrcc1 (X-ray repair cross complementing 1): ISO from CTD PMID:24594932

Further genes annotated to more specific terms (71):
- Alb (albumin)
- Ap1s1 (adaptor related protein complex 1 subunit sigma 1)
- Apcs (amyloid P component, serum)
- C1qa (complement C1q A chain)
- C1qc (complement C1q C chain)
- C3 (complement C3)
- Cav1 (caveolin 1)
- Cd40 (CD40 molecule)
- Cd40lg (CD40 ligand)
- Cd8a (CD8 subunit alpha)
- Cdkn2b (cyclin-dependent kinase inhibitor 2B)
- Celf2 (CUGBP, Elav-like family member 2)
- Cfb (complement factor B)
- Cfhr1 (complement factor H-related 1)
- Cfp (complement factor properdin)
- Clu (clusterin)
- Cops5 (COP9 signalosome subunit 5)
- Crp (C-reactive protein)
- Csf3 (colony stimulating factor 3)
- Ctnnb1 (catenin beta 1)
- Ctsb (cathepsin B)
- Cul1 (cullin 1)
- Cul4a (cullin 4A)
- Derl1 (derlin 1)
- Dock11 (dedicator of cytokinesis 11)
- Elmo1 (engulfment and cell motility 1)
- Ep300 (EP300 lysine acetyltransferase)
- Fbxo6 (F-box protein 6)
- Gja1 (gap junction protein, alpha 1)
- Gjb3 (gap junction protein, beta 3)
- Gjb4 (gap junction protein, beta 4)
- Gstm1 (glutathione S-transferase mu 1)
- Ifng (interferon gamma)
- Kdsr (3-ketodihydrosphingosine reductase)
- Krt5 (keratin 5)
- Krt83 (keratin 83)
- Lbp (lipopolysaccharide binding protein)
- Lrg1 (leucine-rich alpha-2-glycoprotein 1)
- Lta (lymphotoxin alpha)
- Masp2 (MBL associated serine protease 2)
- Mefv (MEFV innate immunity regulator, pyrin)
- Mif (macrophage migration inhibitory factor)
- Mir18a (microRNA 18a)
- Mmp2 (matrix metallopeptidase 2)
- Mmp9 (matrix metallopeptidase 9)
- Nedd4 (NEDD4 E3 ubiquitin protein ligase)
- Nfkbiz (NFKB inhibitor zeta)
- Nipal4 (NIPA-like domain containing 4)
- Nos2 (nitric oxide synthase 2)
- Nucb1 (nucleobindin 1)
- Orm1 (orosomucoid 1)
- Parp1 (poly (ADP-ribose) polymerase 1)
- Perp (p53 apoptosis effector related to PMP22)
- Pml (PML nuclear body scaffold)
- Pros1 (protein S)
- Psmb8 (proteasome 20S subunit beta 8)
- Psmc5 (proteasome 26S subunit, ATPase 5)
- Ptger3 (prostaglandin E receptor 3)
- Ptgis (prostaglandin I2 synthase)
- Rb1 (RB transcriptional corepressor 1)
- Rbx1 (ring-box 1)
- RT1-Bb (RT1 class II, locus Bb)
- RT1-CE13 (RT1 class I, locus CE13)
- RT1-CE16 (RT1 class I, locus CE16)
- Tnf (tumor necrosis factor)
- Tnfrsf13b (TNF receptor superfamily member 13B)
- Trpm4 (transient receptor potential cation channel, subfamily M, member 4)
- Vcp (valosin-containing protein)
- Vdr (vitamin D receptor)
- Vegfa (vascular endothelial growth factor A)
- Vwf (von Willebrand factor)
